Disease: early-childhood-onset neurodegeneration with retinitis pigmentosa, sensorineural hearing loss, and demyelinating peripheral neuropathy
Species: Homo sapiens
Database: Rat Genome Database disease ontology annotations
Description: A neurodegenerative disease characterized by onset in early childhood of progressive walking difficulties, progressive visual impairment and blindness due to retinitis pigmentosa, sensorineural hearing loss, demyelinating peripheral neuropathy, and severely impaired intellectual development with poor or absent speech that has material basis in homozygous mutation in the KLC4 gene on chromosome 6p21.
Identifier: DOID:0070806
Synonyms: CONDRHN; NEURODEGENERATION, EARLY-CHILDHOOD-ONSET, WITH RETINITIS PIGMENTOSA, SENSORINEURAL HEARING LOSS, AND DEMYELINATING PERIPHERAL NEUROPATHY
Parent terms: is a autosomal recessive disease; is a sensorineural hearing loss; is a retinitis pigmentosa; is a neurodegenerative disease; is a neuropathy
Evidence codes: IAGP association of genotype and phenotype

Genes annotated directly (1):
- KLC4 (kinesin light chain 4): IAGP from ClinVar; IAGP from OMIM; IAGP from ClinVar PMID:25741868
